GO term: positive regulation of TORC1 signaling
Species: Xenopus tropicalis
Database: Gene Ontology annotations
Description: Any process that activates or increases the frequency, rate or extent of TORC1 signaling.
Identifier: GO:1904263
Synonyms: positive regulation of TORC1 signal transduction; up regulation of TORC1 signal transduction; up regulation of TORC1 signaling; up-regulation of TORC1 signal transduction; up-regulation of TORC1 signaling; upregulation of TORC1 signal transduction
Parent terms: is a positive regulation of TOR signaling; is a regulation of TORC1 signaling
Regulates: positively regulates TORC1 signaling
Aspect: biological process
Evidence codes: IBA biological aspect of ancestor; IEA electronic annotation; ISS sequence or structural similarity

Genes annotated directly (4):
- rragc (Ras related GTP binding C): acts upstream of or within, IEA | involved in, IBA
- klhl22 (kelch like family member 22): acts upstream of or within, IEA
- rragd (Ras related GTP binding D): acts upstream of or within, IEA | involved in, IBA
- wdr24 (WD repeat domain 24): acts upstream of or within, IEA | involved in, IBA

Genes annotated directly: acts upstream of or within, ISS | involved in, IBA (4):
flcn seh1l lamtor3l lamtor5

Genes annotated directly: acts upstream of or within, ISS (4):
lamtor1, lamtor2, lamtor4, prmt1

Genes annotated directly: involved in, IBA (10):
wac, gpr137b, rheb, gpr137c, stambpl1, mios, wdr59, rraga, otud5, rhebl1
